# MC neuron

Organism: Caenorhabditis elegans
Source: Alliance of Genome Resources curated wild-type expression

Neuron class of two marginal cell neuron of the pharynx.

Genes expressed here (4):
- glr-8 (Ionotropic glutamate receptor L-glutamate and glycine-binding domain-containing protein): (Nematoda Life Stage, in situ reporter) PMID:33378642
- lin-41 (Protein lin-41): (Nematoda Life Stage, expression assay) PMID:35622497
- ser-7 (G-protein coupled receptors family 1 profile domain-containing protein): (Nematoda Life Stage, in situ reporter) PMID:16204223
- unc-17 (Vesicular acetylcholine transporter unc-17): (Nematoda Life Stage, in situ reporter) PMID:33378642

Further genes annotated to more specific terms (28):
ceh-100, ceh-18, ceh-19, ceh-21, ceh-30, ceh-34, ceh-38, ceh-39, ceh-41, ceh-44, ceh-48, ceh-58, ceh-74, ceh-82, ceh-88, ceh-89, exc-7, flp-2, flp-21, ins-10, inx-3, inx-7, lgc-38, mpz-1, rig-5,
rig-6, tmc-1, tyra-2

Identifier: WBbt:0003638
Parent terms: is a pharyngeal neuron; is a cholinergic neuron; part of metacorpus
Child terms with annotated genes: MCR (30); MCL (30)
